ESE3 binding targets
Arabidopsis thaliana, Plant Cistrome DAP-seq (O'Malley et al. 2016)

Family: AP2EREBP
Product: Integrase-type DNA-binding superfamily protein
GEO sample: GSM1925117
Assay: DAP-seq on native, methylated leaf genomic DNA
Peaks: 5561
Target rule: peak summit from 1,000 bp upstream to 200 bp downstream of the gene start

Genes with a peak near their start (2022):
2-Cys Prx B, AAE14, AAE5, AAP8, AAT, ABA2, ABCB1, ABCB12, ABCB20, ABCB21, ABCB29, ABCB9, ABCC7, ABCG12, ABCG19, ABCG31, ABCG4, ABCG5, ABCG8, ABCI17, ABI5, ABO5, ACBP3, ACR3, ACX2,
ADK1, ADL6, ADR1-L1, ADS2, AFH14, AGL30, AGL31, AGO2, AGO3, AGP17, AGP18, AGP23, AGP6, AGP7, AGT2, AGY1, AHG1, AHG2, AHP5, AK-HSDH II, AKN2, AKR2, AlaAT1, ALDH5F1, ALIS5,
ALKBH2, alpha-ADR, ALPHA-VPE, ALS3, AME3, AMP1, AMR1, AMT1;1, AMT1;3, ANT1, APEM9, APG10, APTX, APX3, APY2, ARF10, ARF6, ARFC1, ARI8, ARIA, ARL1, ARP6, ARR3, ARR6, ASA2,
ASG3, ASHR2, ASN1, ASP1, AST91, AT-HSFA5, AT-P4H-1, AT1G01250, AT1G01350, AT1G01810, AT1G01930, AT1G01940, AT1G01970, AT1G02060, AT1G02160, AT1G02180, AT1G02190, AT1G02330, AT1G02370, AT1G02405, AT1G02410, AT1G02540, AT1G02550, AT1G02710, AT1G02740,
AT1G02750, AT1G02813, AT1G02890, AT1G02960, AT1G03150, AT1G03810, AT1G04140, AT1G04200, AT1G04330, AT1G04420, AT1G04445, AT1G04590, AT1G04670, AT1G04930, AT1G04945, AT1G05060, AT1G05070, AT1G05080, AT1G05136, AT1G05205, AT1G05210, AT1G05380, AT1G05860, AT1G06002, AT1G06010,
AT1G06020, AT1G06030, AT1G06510, AT1G06515, AT1G06630, AT1G06880, AT1G06960, AT1G07020, AT1G07070, AT1G07310, AT1G07500, AT1G08210, AT1G08270, AT1G08280, AT1G08390, AT1G08400, AT1G08410, AT1G08710, AT1G08845, AT1G09010, AT1G09520, AT1G09580, AT1G10320, AT1G10330, AT1G10580,
AT1G10770, AT1G10980, AT1G11125, AT1G11220, AT1G11280, AT1G11380, AT1G11540, AT1G11630, AT1G11640, AT1G11850, AT1G11930, AT1G11940, AT1G12020, AT1G12030, AT1G12470, AT1G12500, AT1G12800, AT1G12855, AT1G13380, AT1G13820, AT1G14225, AT1G14345, AT1G14780, AT1G15060, AT1G15125,
AT1G15140, AT1G15150, AT1G15810, AT1G15825, AT1G15830, AT1G15900, AT1G16310, AT1G16445, AT1G16740, AT1G17520, AT1G17640, AT1G18180, AT1G18210, AT1G18270, AT1G18280, AT1G18560, AT1G18680, AT1G18910, AT1G19020, AT1G19025, AT1G19190, AT1G19680, AT1G19960, AT1G20100, AT1G20290,
AT1G20300, AT1G20310, AT1G21070, AT1G21350, AT1G21528, AT1G21610, AT1G21670, AT1G22410, AT1G22890, AT1G23300, AT1G23390, AT1G23410, AT1G23660, AT1G23750, AT1G24140, AT1G24290, AT1G24310, AT1G24510, AT1G24610, AT1G25320, AT1G26160, AT1G26660, AT1G27050, AT1G27135, AT1G27150,
AT1G27210, AT1G27590, AT1G27880, AT1G27990, AT1G29290, AT1G29470, AT1G30130, AT1G30260, AT1G30475, AT1G30590, AT1G30730, AT1G30800, AT1G31150, AT1G31240, AT1G31790, AT1G32172, AT1G32190, AT1G32290, AT1G32530, AT1G32570, AT1G32690, AT1G32780, AT1G33110, AT1G33250, AT1G33290,
AT1G33330, AT1G33415, AT1G34150, AT1G34315, AT1G34418, AT1G34580, AT1G34630, AT1G36980, AT1G42480, AT1G44414, AT1G44990, AT1G47271, AT1G47310, AT1G47380, AT1G47497, AT1G47530, AT1G47655, AT1G47900, AT1G48570, AT1G48580, AT1G48750, AT1G50380, AT1G50450, AT1G50659, AT1G50980,
AT1G51310, AT1G51370, AT1G51380, AT1G51430, AT1G51570, AT1G51580, AT1G51990, AT1G52342, AT1G52510, AT1G52750, AT1G53010, AT1G53290, AT1G53780, AT1G54050, AT1G54215, AT1G54700, AT1G54930, AT1G55000, AT1G55152, AT1G55365, AT1G55630, AT1G55880, AT1G55890, AT1G56180, AT1G56612,
AT1G57630, AT1G58150, AT1G59710, AT1G59960, AT1G60380, AT1G60750, AT1G61260, AT1G61575, AT1G61770, AT1G61850, AT1G61920, AT1G62333, AT1G62422, AT1G62490, AT1G62790, AT1G62970, AT1G63240, AT1G63300, AT1G63980, AT1G64450, AT1G65020, AT1G65030, AT1G65070, AT1G65080, AT1G65230,
AT1G65570, AT1G65950, AT1G66540, AT1G66820, AT1G66900, AT1G67360, AT1G67450, AT1G67470, AT1G67785, AT1G67792, AT1G68200, AT1G68500, AT1G68950, AT1G69485, AT1G69587, AT1G70150, AT1G70220, AT1G70650, AT1G71180, AT1G71280, AT1G71290, AT1G71350, AT1G71370, AT1G71410, AT1G71420,
AT1G71430, AT1G71490, AT1G71530, AT1G71730, AT1G71740, AT1G71780, AT1G71850, AT1G72020, AT1G72030, AT1G72100, AT1G72160, AT1G72170, AT1G72270, AT1G72500, AT1G72530, AT1G72790, AT1G72810, AT1G73050, AT1G73320, AT1G73550, AT1G73655, AT1G73710, AT1G73750, AT1G74060, AT1G74240,
AT1G74300, AT1G74330, AT1G74370, AT1G74730, AT1G74770, AT1G74780, AT1G74929, AT1G75000, AT1G76170, AT1G76740, AT1G76880, AT1G76965, AT1G77122, AT1G77405, AT1G77420, AT1G77480, AT1G77680, AT1G77940, AT1G78265, AT1G78450, AT1G78780, AT1G78910, AT1G78990, AT1G79070, AT1G79075,
AT1G79870, AT1G79915, AT1G80060, AT1G80325, AT2G01023, AT2G01330, AT2G01422, AT2G01480, AT2G01680, AT2G01755, AT2G02061, AT2G02370, AT2G02400, AT2G02410, AT2G02515, AT2G02570, AT2G02970, AT2G03410, AT2G03740, AT2G04090, AT2G04230, AT2G04235, AT2G04390, AT2G04790, AT2G05812,
AT2G10950, AT2G11890, AT2G13422, AT2G13440, AT2G13660, AT2G14520, AT2G14860, AT2G15440, AT2G15580, AT2G15630, AT2G15695, AT2G16190, AT2G16510, AT2G16760, AT2G16790, AT2G16890, AT2G17020, AT2G17030, AT2G17705, AT2G17710, AT2G17930, AT2G17940, AT2G18520, AT2G18840, AT2G18900,
AT2G18917, AT2G19410, AT2G19572, AT2G19630, AT2G20060, AT2G20250, AT2G20330, AT2G20360, AT2G20784, AT2G20920, AT2G21130, AT2G21195, AT2G21290, AT2G21690, AT2G21700, AT2G21780, AT2G22270, AT2G22530, AT2G23060, AT2G23118, AT2G23321, AT2G23348, AT2G23390, AT2G24060, AT2G24410,
AT2G24945, AT2G25560, AT2G25760, AT2G25800, AT2G27090, AT2G27570, AT2G27680, AT2G28426, AT2G28600, AT2G30320, AT2G30505, AT2G30560, AT2G31018, AT2G31410, AT2G32000, AT2G32040, AT2G32220, AT2G32240, AT2G32415, AT2G32600, AT2G33180, AT2G33550, AT2G33845, AT2G33847, AT2G34100,
AT2G34530, AT2G34740, AT2G34970, AT2G35410, AT2G35540, AT2G35900, AT2G35920, AT2G35945, AT2G36090, AT2G36130, AT2G36240, AT2G36300, AT2G37000, AT2G37020, AT2G37100, AT2G37310, AT2G37320, AT2G37370, AT2G37585, AT2G37670, AT2G37980, AT2G38330, AT2G38690, AT2G38695, AT2G38730,
AT2G39020, AT2G39280, AT2G39300, AT2G39415, AT2G40010, AT2G40020, AT2G40116, AT2G40200, AT2G40760, AT2G40765, AT2G40935, AT2G41120, AT2G41130, AT2G41178, AT2G41225, AT2G41231, AT2G41342, AT2G41760, AT2G41905, AT2G42320, AT2G42450, AT2G42550, AT2G42670, AT2G42780, AT2G43110,
AT2G43140, AT2G43235, AT2G43540, AT2G43550, AT2G43580, AT2G43780, AT2G44040, AT2G44255, AT2G44630, AT2G44640, AT2G44660, AT2G44730, AT2G44735, AT2G44860, AT2G45161, AT2G45315, AT2G45620, AT2G46120, AT2G46290, AT2G46308, AT2G46662, AT2G47115, AT2G47250, AT2G47340, AT2G47380,
AT2G47830, AT2G47844, AT2G47850, AT2G47960, AT2G48000, AT2G48075, AT2G48080, AT2G48130, AT3G01060, AT3G01085, AT3G01142, AT3G01210, AT3G01323, AT3G01360, AT3G01430, AT3G01520, AT3G01620, AT3G01705, AT3G01720, AT3G01830, AT3G01850, AT3G01860, AT3G01920, AT3G02030, AT3G02080,
AT3G02420, AT3G02430, AT3G02645, AT3G02650, AT3G02740, AT3G03150, AT3G03180, AT3G03230, AT3G03270, AT3G03280, AT3G03405, AT3G03610, AT3G03890, AT3G03920, AT3G04040, AT3G04350, AT3G04500, AT3G04525, AT3G04590, AT3G04600, AT3G04650, AT3G04890, AT3G05470, AT3G05540, AT3G05545,
AT3G05570, AT3G05725, AT3G05937, AT3G06142, AT3G06440, AT3G06460, AT3G06470, AT3G06545, AT3G06890, AT3G06962, AT3G06970, AT3G06980, AT3G07115, AT3G07120, AT3G07340, AT3G07565, AT3G07830, AT3G07910, AT3G08670, AT3G08910, AT3G08920, AT3G08960, AT3G09060, AT3G09410, AT3G09430,
AT3G09470, AT3G09505, AT3G09550, AT3G09570, AT3G09585, AT3G09630, AT3G09750, AT3G09860, AT3G09890, AT3G10030, AT3G10060, AT3G10415, AT3G10526, AT3G10530, AT3G10680, AT3G10986, AT3G11100, AT3G11120, AT3G11150, AT3G11591, AT3G11930, AT3G12260, AT3G12345, AT3G12470, AT3G13160,
AT3G13280, AT3G13335, AT3G13440, AT3G13500, AT3G13740, AT3G13800, AT3G14480, AT3G15055, AT3G15110, AT3G15111, AT3G15200, AT3G15251, AT3G15520, AT3G15780, AT3G15830, AT3G15920, AT3G15930, AT3G15940, AT3G16300, AT3G17030, AT3G17152, AT3G17450, AT3G17460, AT3G17620, AT3G17626,
AT3G18230, AT3G18310, AT3G18362, AT3G18535, AT3G18570, AT3G19274, AT3G19430, AT3G19508, AT3G19630, AT3G19920, AT3G19990, AT3G20390, AT3G21140, AT3G21215, AT3G21660, AT3G21755, AT3G21781, AT3G21805, AT3G22070, AT3G22230, AT3G22510, AT3G22980, AT3G23460, AT3G23750, AT3G23940,
AT3G24040, AT3G24068, AT3G24530, AT3G24600, AT3G24860, AT3G25060, AT3G25210, AT3G25573, AT3G25580, AT3G25715, AT3G25716, AT3G25805, AT3G25855, AT3G26010, AT3G26115, AT3G26130, AT3G26147, AT3G26590, AT3G26610, AT3G26700, AT3G26950, AT3G27120, AT3G27330, AT3G27340, AT3G27416,
AT3G27420, AT3G27630, AT3G27640, AT3G28200, AT3G28330, AT3G28580, AT3G28695, AT3G28700, AT3G28950, AT3G29300, AT3G29305, AT3G29310, AT3G29330, AT3G29644, AT3G31068, AT3G41761, AT3G42148, AT3G42150, AT3G42660, AT3G43583, AT3G44140, AT3G44400, AT3G44740, AT3G44755, AT3G44830,
AT3G44950, AT3G45638, AT3G45740, AT3G45770, AT3G45880, AT3G46080, AT3G46750, AT3G47020, AT3G47341, AT3G47830, AT3G47910, AT3G48070, AT3G48120, AT3G48460, AT3G48550, AT3G48600, AT3G48800, AT3G48810, AT3G48950, AT3G49060, AT3G49200, AT3G49490, AT3G49645, AT3G49820, AT3G49830,
AT3G49990, AT3G50130, AT3G50140, AT3G50230, AT3G50270, AT3G50430, AT3G50682, AT3G50685, AT3G50751, AT3G50790, AT3G50835, AT3G50895, AT3G51010, AT3G51560, AT3G51570, AT3G51870, AT3G52070, AT3G52105, AT3G52390, AT3G52470, AT3G52710, AT3G52730, AT3G52765, AT3G52860, AT3G52960,
AT3G54510, AT3G54625, AT3G54630, AT3G55390, AT3G55580, AT3G55680, AT3G55690, AT3G55780, AT3G56020, AT3G56120, AT3G56130, AT3G56770, AT3G56780, AT3G56810, AT3G56830, AT3G57470, AT3G57490, AT3G57500, AT3G57570, AT3G57700, AT3G57780, AT3G57980, AT3G58110, AT3G58140, AT3G58470,
AT3G58480, AT3G58660, AT3G58676, AT3G58760, AT3G58980, AT3G59068, AT3G59300, AT3G59480, AT3G59980, AT3G60200, AT3G60270, AT3G60380, AT3G60410, AT3G60770, AT3G60780, AT3G60897, AT3G60980, AT3G61010, AT3G61560, AT3G61660, AT3G61825, AT3G62120, AT3G62200, AT3G62620, AT3G62640,
AT3G62710, AT3G62810, AT3G63020, AT3G63380, AT3G63400, AT4G00893, AT4G00895, AT4G01040, AT4G01328, AT4G01400, AT4G01410, AT4G01860, AT4G01865, AT4G02250, AT4G02370, AT4G02655, AT4G02760, AT4G02820, AT4G03100, AT4G03460, AT4G03610, AT4G04925, AT4G05090, AT4G05150, AT4G05270,
AT4G07950, AT4G08867, AT4G09160, AT4G09649, AT4G09670, AT4G09690, AT4G09810, AT4G09840, AT4G09850, AT4G10130, AT4G10140, AT4G10270, AT4G10630, AT4G10740, AT4G10750, AT4G10810, AT4G10815, AT4G10950, AT4G11230, AT4G11270, AT4G11870, AT4G12290, AT4G12600, AT4G12890, AT4G13010,
AT4G13130, AT4G13500, AT4G13550, AT4G13720, AT4G13860, AT4G13970, AT4G14100, AT4G14190, AT4G14240, AT4G14270, AT4G14310, AT4G14315, AT4G14820, AT4G14920, AT4G15120, AT4G15460, AT4G15810, AT4G15820, AT4G16240, AT4G16490, AT4G16630, AT4G16710, AT4G16748, AT4G17760, AT4G17920,
AT4G17930, AT4G18460, AT4G18465, AT4G18520, AT4G18530, AT4G19400, AT4G19410, AT4G20030, AT4G20080, AT4G20290, AT4G20310, AT4G21140, AT4G21660, AT4G21740, AT4G21820, AT4G22530, AT4G23330, AT4G23500, AT4G23540, AT4G24231, AT4G25070, AT4G25386, AT4G25410, AT4G26120, AT4G26310,
AT4G26480, AT4G26980, AT4G27870, AT4G28005, AT4G28010, AT4G28180, AT4G28230, AT4G28460, AT4G29310, AT4G29390, AT4G29400, AT4G29480, AT4G29490, AT4G29560, AT4G30040, AT4G30097, AT4G30100, AT4G30150, AT4G31010, AT4G31420, AT4G31430, AT4G32250, AT4G32340, AT4G33060, AT4G33310,
AT4G33355, AT4G33660, AT4G33905, AT4G33930, AT4G33940, AT4G33985, AT4G34265, AT4G34290, AT4G34310, AT4G34360, AT4G34450, AT4G34540, AT4G34910, AT4G35380, AT4G35725, AT4G35730, AT4G35850, AT4G35910, AT4G36105, AT4G36420, AT4G36680, AT4G37280, AT4G37380, AT4G37480, AT4G37660,
AT4G37895, AT4G38030, AT4G38040, AT4G38090, AT4G38092, AT4G38120, AT4G38215, AT4G38225, AT4G38552, AT4G38560, AT4G38670, AT4G39240, AT4G39404, AT4G39470, AT4G39590, AT4G39720, AT4G39795, AT4G39930, AT4G39952, AT5G01170, AT5G01175, AT5G01670, AT5G01780, AT5G01880, AT5G01881,
AT5G01910, AT5G02090, AT5G02220, AT5G02240, AT5G02615, AT5G02815, AT5G02870, AT5G02960, AT5G03110, AT5G03204, AT5G03285, AT5G03345, AT5G03380, AT5G03460, AT5G03560, AT5G03660, AT5G03980, AT5G03990, AT5G04160, AT5G04170, AT5G04610, AT5G04810, AT5G04885, AT5G04910, AT5G05180,
AT5G05240, AT5G05370, AT5G05480, AT5G05550, AT5G05670, AT5G05710, AT5G06210, AT5G06280, AT5G06865, AT5G08720, AT5G09560, AT5G09580, AT5G10060, AT5G10350, AT5G10700, AT5G10710, AT5G10900, AT5G10910, AT5G11000, AT5G11230, AT5G11310, AT5G11550, AT5G11580, AT5G11650, AT5G11660,
AT5G11770, AT5G11780, AT5G11840, AT5G11980, AT5G12100, AT5G12980, AT5G13340, AT5G13350, AT5G14011, AT5G14105, AT5G14230, AT5G14700, AT5G14720, AT5G14850, AT5G14860, AT5G15070, AT5G16070, AT5G16220, AT5G16235, AT5G16340, AT5G16375, AT5G16410, AT5G16420, AT5G16810, AT5G16860,
AT5G17040, AT5G17070, AT5G17350, AT5G17660, AT5G17670, AT5G18180, AT5G18210, AT5G18790, AT5G19025, AT5G19050, AT5G19070, AT5G19370, AT5G19480, AT5G19570, AT5G19860, AT5G19900, AT5G19960, AT5G20580, AT5G20660, AT5G20790, AT5G20890, AT5G21020, AT5G21105, AT5G21125, AT5G21378,
AT5G22140, AT5G22150, AT5G22190, AT5G22340, AT5G22620, AT5G22780, AT5G22840, AT5G22970, AT5G23920, AT5G24450, AT5G24460, AT5G24500, AT5G24570, AT5G25070, AT5G25080, AT5G25400, AT5G25440, AT5G25450, AT5G25752, AT5G25754, AT5G25800, AT5G26110, AT5G26180, AT5G27370, AT5G27390,
AT5G27400, AT5G27410, AT5G27730, AT5G27889, AT5G27890, AT5G27970, AT5G27980, AT5G27990, AT5G28040, AT5G32470, AT5G33280, AT5G35930, AT5G37667, AT5G38197, AT5G38212, AT5G38220, AT5G38520, AT5G38720, AT5G38730, AT5G39000, AT5G39020, AT5G40500, AT5G40645, AT5G40720, AT5G40860,
AT5G40960, AT5G40970, AT5G41450, AT5G41940, AT5G42120, AT5G42420, AT5G42765, AT5G42770, AT5G42950, AT5G43190, AT5G43245, AT5G43420, AT5G43680, AT5G43960, AT5G44230, AT5G44450, AT5G44540, AT5G45700, AT5G45790, AT5G45910, AT5G45920, AT5G46730, AT5G47030, AT5G47090, AT5G47229,
AT5G47830, AT5G48360, AT5G48530, AT5G48590, AT5G48760, AT5G49110, AT5G49138, AT5G49555, AT5G49560, AT5G49700, AT5G49840, AT5G50780, AT5G50860, AT5G51110, AT5G51150, AT5G51900, AT5G51920, AT5G52020, AT5G52370, AT5G53010, AT5G53260, AT5G53310, AT5G53440, AT5G53850, AT5G54100,
AT5G54300, AT5G54520, AT5G54870, AT5G54970, AT5G55040, AT5G55060, AT5G55210, AT5G55220, AT5G55350, AT5G55505, AT5G55508, AT5G55580, AT5G55840, AT5G56050, AT5G56140, AT5G56670, AT5G56940, AT5G58100, AT5G58210, AT5G58480, AT5G58530, AT5G58610, AT5G58980, AT5G58990, AT5G59530,
AT5G59770, AT5G60460, AT5G60548, AT5G60700, AT5G60820, AT5G60840, AT5G61412, AT5G61490, AT5G61510, AT5G61620, AT5G61630, AT5G62200, AT5G62370, AT5G62580, AT5G62650, AT5G62840, AT5G62865, AT5G62930, AT5G63300, AT5G63380, AT5G63440, AT5G63460, AT5G63480, AT5G63620, AT5G63690,
AT5G64090, AT5G64320, AT5G64572, AT5G64640, AT5G64730, AT5G65120, AT5G65170, AT5G65180, AT5G65440, AT5G65445, AT5G65560, AT5G65570, AT5G65615, AT5G66060, AT5G66440, AT5G66810, AT5G66840, AT5G66860, AT5G67010, AT5G67020, AT5G67170, AT5G67411, AT5G67455, AT5G67510, AtATG18a,
ATBET12, AtCDC48C, ATE1, ATERDJ3A, ATH9, ATL43, ATMAP4K ALPHA1, ATP-PRT2, ATPC2, ATPD, ATRER1C1, ATS1, ATSTE14B, ATVPS33, ATXR2, ATZW10, AUG3, AVA-P4, B160, B73, BARD1, BBX13, BEH1, BETA-OHASE 1, BGAL14,
BGLU25, BGLU43, BGLU46, BHLH92, BIO1, BIOF, BLOS1, BON2, BPA1, BPS2, BSK1, BSK10, BSK11, BSK3, BSK7, BSK9, bZIP16, BZO2H1, c-NAD-MDH1, CAK4, CalS7, CAT5, CAT7, CBL3, CBSX4,
CCD7, CCMH, CCR1, CDC48C, CDEF1, CDKC2, CEN2, CESA1, CEV1, CFM2, CGL1, CHI, CIB1, CID13, CIL, CINV1, CIPK18, CIPK4, CIPK7, CKA2, CKB1, CKS, CLC-E, CLE14, CLE42,
CLE9, CLH1, CLPP6, CLUB, CNGC10, COAD, COL5, COR15A, COS1, CP1, CPB, CPD, CPK16, CPNIFS, CPSF30, cPT4, CRD1, CRF7, CRF8, CRF9, CRK24, CRK3, CRK7, CRR21, CRY3,
CS26, CSLB01, CXE20, CXIP4, CYCP4;1, CYP707A3, CYP71B37, CYP71B9, CYP81D5, CYP81F3, CYP84A4, CYP97A3, CYP98A3, DABB1, DAU2, DDB2, DEAR2, DEAR3, DEG10, DER2.1, DFO, DGR2, DHAR3, DHNAT2, DHS1,
DI21, DIP2, DL3, DPA4, DRB4, DRT102, E1 ALPHA, EC1.5, EDA4, EDA9, EIF2, EIF4B1, ELC, ELF7, ELF9, emb1473, emb1688, EMB1789, EMB2219, EMB2369, emb2411, EMB2421, EMB2654, EMB2730, emb2737,
EMB2752, EMB2771, EMB2795, EMB3143, EMB3144, EMB93, ENGase85B, ENO1, ENODL14, ENODL16, ENODL17, ENODL18, ENODL19, ENT1, EPS1, ERD3, ERF10, ERF11, ERG28, ERL1, ERL2, ESE1, EULS3, EXL2, EXL5,
EXO70B2, EXO70H4, EXO84B, EXPB4, EYE, FACE2, FAO3, FAS2, FBA1, FBA4, FBH1, FD1, FDM1, Fes1C, FH19, FH3, FHIT, FIP2, FKBP15-2, FLA17, FOLT1, FRI, FRL2, FRS2, FRS6,
FTRA1, FtsHi1, FZL, GA3OX4, GAD2, GAMMA CAL2, GATL2, GCL1, GCL2, GCN2, GDPD5, GEA6, GEK1, GH3.1, GH9A1, GH9B1, GH9B7, GIK, GlcNAc1pUT1, GLIP6, GLT1, GONST2, GPDHC1, GPP1, GRF8,
GRIK2, GSL1, GTR2, GulLO1, GUN4, HAG1, HAP6, HDA3, HDR, HDT4, HEB1, HEMC, HEN4, HHP3, HIT3, HKL1, HKL3, HL, HMA5, HMT-1, HOS15, HPL1, HSF1, HSFA3, HSFA8,
HSFB3, HSP1, HVA22H, HVA22K, HXK2, IAA7, ICK1, IDD1, IDD5, IDH-V, ILP1, IMD1, IMD3, IMPA-2, IMPA-7, IMPL1, IMS1, IQD27, IQD5, ISPF, J11, JLO, JMJ14, KAI2, KAT3,
KDTA, KEA2, KEA4, KNAT5, KRP2, KT5, LACS6, LARP6c, LBD11, LBD20, LBD22, LBD27, LBD31, LBD4, LCBK2, LCD, LFR, LFY, LHB1B1, LHCA1, LHCB4.1, LHCB6, LHT7, LINC2, LOH1,
LPA3, LPA66, LPP2, LPPbeta, LRS1, LRX3, LSF1, LSP1, LST8-1, LSU1, LSU3, LUL2, LUL3, LUL4, MAA3, MAC5A, MAP1D, MAP70-2, MAPKKK15, MAPKKK17, MAPKKK18, MAPKKK19, MAPR2, MBD4, MBD9,
MBF1A, MBF1B, MBF1C, MC1, MED10A, MED22B, MEE21, MEE31, MEE32, MEE48, MEI1, MES9, MGT4, MGT9, MIR156h, MIR172b, MIR447a, MIR777, MKK5, MKK7, MLO13, MORF1, MORF6, MOS2, MOS6,
MOS7, MPK17, MPK3, MRH2, MRPL11, MS5, MSH7, MSL4, MSL6, MTHFR2, MTM2, MTO2, MTR4, MUR3, MURE, MYB12, MYB120, MYB97, MYC3, NAC070, NAC089, NAC2, NAGS2, NAM, NAP12,
NAP7, NATA1, NDF5, NDL1, NDL3, NEF1, NEK3, NF-YC1, NF-YC13, NF-YC4, NF-YC7, NFU2, NHL3, NHX5, NHX8, NIR1, NIT1, NP2, NPC1, NPX1, NRAMP2, NRAMP3, NRPA1, NRPB7, NRS/ER,
NRT1.1, NTMC2T5.1, NTRA, NTRB, NTRC, NTT, OEP6, OFP12, OGG1, OMR1, ORG1, ORP1A, ORP1C, ORS1, OSM34, OTP43, OTP85, OVA5, OWL1, P5CS1, PA200, PAA1, PAB7, PAD1, PAO5,
PAP15, PAP23, PAP9, PAR1, PCN, PDC2, PDC3, PDCB5, PDE331, PDIL5-1, PDS1, PDV1, PEP, PERK1, PERK11, PERK14, PERK3, PEX13, PEX5, PFK2, PGL34, PGM, PGP1, PGPS2, PHB3,
PHB4, PHOS32, PHOT2, Phox4, PHYD, PID2, PIN1, PIP1;4, PIP1;5, PK1, PLAT1, PLL3, PLS, PME3, PMSR1, PnsL2, POM1, PP2-A1, PP2-A15, PP2-B1, PP2-B10, PP2-B11, PP2A-2, PPa4, PQL3,
PRA1.B1, PRA1.E, PRA1.G1, PRA1.H, PREP1, PRF3, PRF5, PRHA, PRMT10, PRMT3, PRP39, PRR7, PRS3, PSAD-1, PSAD-2, PSAE-2, PSAH-1, PSAO, PSAT1, PSB27, PSBO1, PSBW, PSD1, PSF1, PTAC13,
PTP1, PTR1, PUB49, PUM13, PUM20, PYL13, PYL6, QC, QUA1, RABA1g, RAD23A, RAD23C, RAD52-2, RAD54, RALF23, RALFL25, RALFL33, RAP2.11, RAP2.9, RBL1, RBL10, RBP45A, RECA1, RECQ4A, REP,
RFC3, RH36, RHA3A, RHL41, RIN1, RLK, RLK902, RLP16, RLP45, RLP51, RMF, ROC3, ROF1, ROS3, RPA2, RPA70B, RPE, RPS2, RPSAb, RR14, RS2Z32, RSR4, RSW10, RUG3, SAMBA,
SAP, SAR1, SARA1A, SCC3, SCL8, SCO2, scpl42, SDH2-2, SDH4, SDHAF2, SDR5, SEC15B, SECE1, SELT, SEN1, SEN2, SFGH, SGR9, SGT1B, SHH2, SHW1, SIGF, SIP1, SIP4, SIR,
SK13, SK20, SKOR, sks5, SLP1, SMT1, SMT3, SNRK2.1, SOL1, SOS5, SOUL-1, SOX, SP1L4, SPDS2, SPHK1, SPPL3, SQE2, SQS1, SR34b, SRF1, SRS2, SSL2, STE1, STL2P, STN8,
STT3A, STV1, SUC9, SULA, SULTR4;2, SUS2, SUVH2, SWI3C, SYN1, SYNC3, SYP122, SYP21, TAF15b, TAP38, TAPX, TAT3, TBL14, TBL32, TEL2, TERT, TET12, TET3, TEX1, Tic20-I, Tic20-II,
TIL1, TIM, TIM13, TIM23-1, TIM9, TLP11, TLP2, TLP8, TMN7, TOM22-I, TOM22-V, TOM3, TOM40, TOP3A, TPR3, TPS11, TRM25, TRP1, TRX z, TRXF1, TT5, TTN5, U2AF35B, U6-26, U60.2F,
UBC10, UBP17, UBP18, UBP20, UBP5, UBP7, UCC3, UCP3, UDG4, UGT71B8, UGT71C5, UGT75B1, UGT75B2, UGT78D3, UGT85A5, UMAMIT1, UMAMIT3, UMAMIT43-psi, UNE18, UPL1, UTR1, VAR3, VATG3, VFB1, VHA-A3,
VIT1, VPS35C, WOX1, WOX13, WPP1, WRKY35, WRKY58, WTF1, XCT, XDH2, XIA, XID, XT1, XW6, XXT4, XXT5, YCF37, YLMG2, YLS8, YUC7, ZEU1, ZIP3
